Relations of Homo sapiens TIMM17A in MSigDB transcription factor motif sets, through Pathway Commons

TIMM17A has its expression controlled by GABPA; GABPB2; NFE2L1; STAT1.